asphyxiating thoracic dystrophy 4
Xenopus tropicalis, Alliance of Genome Resources disease annotations

An asphyxiating thoracic dystrophy has material basis in compound heterozygous mutation in the TTC21B gene on chromosome 2q24.

Identifier: DOID:0110088
Synonyms: ATD4; short-rib thoracic dysplasia 4 with or without polydactyly; SHORT-RIB THORACIC DYSPLASIA 4 WITH POLYDACTYLY; SRTD4
Parent terms: is a asphyxiating thoracic dystrophy; is a autosomal recessive disease; is a respiratory failure
Evidence codes: IEA electronic annotation

Associated genes (1):
- ttc21b (tetratricopeptide repeat domain 21B): implicated via orthology, IEA based on TTC21B (Hsa)
